brain glioblastoma multiforme
Xenopus laevis, Alliance of Genome Resources disease annotations

A brain glioma that has material basis in abnormally proliferating cells derives from glial cells, has symptom seizure, headaches, nausea and vomiting, memory loss, changes to personality, mood or concentration; and localized neurological problems.

Identifier: DOID:3073
Synonyms: brain glioblastoma; glioblastoma multiforme of brain
Parent terms: is a brain glioma; is a glioblastoma
Evidence codes: IEA electronic annotation

Associated genes (10):
- lrrc32.2.L (leucine rich repeat containing 32, gene 2 L homeolog): implicated via orthology, IEA based on LRRC32 (Hsa)
- eef2.2.S (eukaryotic translation elongation factor 2, gene 2 S homeolog): marker via orthology, IEA based on EEF2 (Hsa)
- ncam1.L (neural cell adhesion molecule 1 L homeolog): marker via orthology, IEA based on NCAM1 (Hsa)
- lrrc32.S (leucine rich repeat containing 32, gene 1 S homeolog): implicated via orthology, IEA based on LRRC32 (Hsa)
- eef2.S (eukaryotic translation elongation factor 2, gene 1 S homeolog): marker via orthology, IEA based on EEF2 (Hsa)
- lrrc32.L (leucine rich repeat containing 32, gene 1 L homeolog): implicated via orthology, IEA based on LRRC32 (Hsa)
- eef2.L (eukaryotic translation elongation factor 2, gene 1 L homeolog): marker via orthology, IEA based on EEF2 (Hsa)
- ncam1.S (neural cell adhesion molecule 1 S homeolog): marker via orthology, IEA based on NCAM1 (Hsa)
- sufu.S (SUFU negative regulator of hedgehog signaling S homeolog): marker via orthology, IEA based on SUFU (Hsa)
- sufu.L (SUFU negative regulator of hedgehog signaling L homeolog): marker via orthology, IEA based on SUFU (Hsa)
